Organism: Homo sapiens
Source: Enrichr library Virus-Host PPI P-HIPSTer 2020
Set type: human proteins that interact, or are predicted to interact, with a virus or viral protein
Resource: http://phipster.org/

Genes (17):
ATM, BRCA1, CD8A, CUL4B, EP300, GRB2, SFN, SRC, STAT1, STAT3, XPO1, YWHAB, YWHAE, YWHAG, YWHAH, YWHAQ, YWHAZ

Gene set: Coxsackievirus A1 3C
